# PMC8863481-3758697.f1.docx-3-DOWN 5

Organism: Homo sapiens
Source: Enrichr library Rummagene signatures
Set type: gene sets mined from supplementary tables of open-access papers
Resource: https://rummagene.com/

Labelled down (19):
MCM5 KIF2C MCM6 MELK SAR1A PANK2 CFAP20 COL12A1 TMEM201 APEX1 FNBP1L KRT8 LARP4B CDCP1 DNAJB4 ACTN1 SERTAD2 INCENP ACBD7

Study: PMC8863481
